Organism: Rattus norvegicus
Source: Gene Ontology annotations
Aspect: biological process
Evidence codes: IBA biological aspect of ancestor; ISO sequence orthology

Genes annotated directly (1):
- Tmem232 (transmembrane protein 232): acts upstream of or within, ISO | involved in, IBA

GO term: spermatid cytoplasm removal during spermiation of flagellated sperm
The process of removing the majority of the cytoplasm and organelles from a spermatid as it develops into a mature flagellated sperm cell.
Identifier: GO:0160087
Parent terms: is a developmental process involved in reproduction; part of spermatogenesis
